Cell type: Myoepithelial cell, Breast, Papillary neoplasm
Species: Homo sapiens
Database: CellMarker 2.0
Cell Ontology: CL:0000185
Papers: Papillary neoplasms of the breast including upgrade rates and management of intraductal papilloma without atypia diagnosed at core needle biopsy. Modern pathology : an official journal of the United States and Canadian Academy 2020 (PMID 33106592)
Tissue: Breast
Condition: Papillary neoplasm

Marker genes (3):
- calponin: review (PMID 33106592)
- RPE65 (retinoid isomerohydrolase RPE65): reported as p63; review (PMID 33106592)
- smooth muscle myosin heavy chain: review (PMID 33106592)
